# Arid4b (AT-rich interaction domain 4B)

Organism: Mus musculus
Source: TFLink, small- and large-scale evidence

Targets (690):
Hdgf, Prkce, B4galt7, Ung, Eif2b3, Plxnb1, Ints2, Setd2, Med12l, Mtcl1, Sinhcaf, Tmsb10, Lrpprc, Gps1, Klc2, Tfdp1, Gm5468, Endov, Znhit3, Lcorl, Qrich1, Mafa, Kpna4, Ybx1, Dyrk2,
Taf6l, Zfp839, Cops9, Hnrnpr, Glud1, Ddx39b, Klhl7, N4bp2, Arhgap42, Fars2, Cdc73, E2f7, Tshz2, Rara, Pbx3, Dux, Chrna3, Cdkn1b, Pakap, Ifngr1, Amfr, Tcf7, Helz, Prcd, Pias3,
Bahcc1, Poglut1, Zbtb25, Rps18, Kbtbd8, Rasal2, Mxi1, Gm20715, Taf10, Stkld1, Tmtc1, Cdc20, Hsp90aa1, Adk, Emc8, Papola, Zfp689, Ikbip, Zfp105, Unc5c, Sox5, Bmpr2, Ran, Fbxl7, Rps14,
Ebf3, Ankrd9, Idh3a, Efl1, Smoc1, Pds5a, Pspc1, Zfp799, Prr14, Selenos, Ago1, Brpf3, Fbxo5, Sack1f, Bbc3, Slc25a13, Ubqln1, Rmi1, Vrk2, Dsel, Vangl2, Med15, Pts, Trip12, Bach2,
Arf3, Eif4a2, Cyp27a1, Plch2, Eif4a1, Ing2, Arid4b, Plekho1, Kansl1l, Pltp, Zc3h6, Cep55, Rpn2, Mrpl13, Kcmf1, Srcap, 4930535I16Rik, Rpl18a, Taco1, Ndufv1, Tanc1, Tgfbr1, Mrps7, Hic1, Hs6st3,
Ppp1r9b, Elk4, Ascc3, Msh2, Iqcg, Rnf169, Cox4i1, Zyg11b, Slc10a7, Ssbp3, Dync1i2, Ube2j1, Ptpre, Zfp629, Zswim7, Gm5475, H3c2, Slc11a2, Itprip, Ap3m1, Gar1, Qtman, Rnf170, Miga2, Larp7,
Zfp697, Ahcyl1, Cnot7, Ajap1, Pgap3, Tbl1xr1, Tsen54, Ywhae, Cnep1r1, Edc3, Ulk2, Eci1, Mettl3, Arid3a, Espn, Ston2, Rps17, Atp9b, Rreb1, Vcpkmt, Epc1, Cog7, Sypl1, Mbd6, Maml1,
Ube2d1, Adora2b, Mal2, Lsm14a, Zgrf1, Resf1, Sdk2, Eif5, Naf1, Srpra, Zbtb1, Fkbp4, Atp8b2, Pard3b, Cables1, Fbln1, Slc25a46, Plec, Hdhd5, Xpnpep1, Igf2bp2, Sik2, Zfp593, Mroh8, Tns1,
Ece1, Ncoa1, Fzd7, Rsl24d1, Cxxc5, Cst3, Rnf214, Pax5, Psmb3, Proser1, Stx18, Ctsa, Mrps17, Enkd1, Rbm33, Cdkn2c, Fhdc1, Arhgap21, Mfsd11, Cbfa2t2, E2f5, Trnt1, Rpl32, Trib1, Psma4,
Espl1, Rpl5, Ufm1, Dynlrb1, Snapin, Prkar1b, Klf13, Haus8, Cic, Pms2, Mocs3, Tax1bp1, Ankrd16, Rai1, Thra, Bfar, Wdr4, Magi3, Adck5, Rasgrf2, Armc7, Myo9b, Pten, Rgp1, Adpgk,
Ptov1, Polr2m, Clba1, Fez2, Hnrnpdl, Nol10, Ltv1, Creb3, Pitpnm2, Aimp1, Snx24, Patz1, H2bc3, Mrps2, Nr1h2, Ccnb1, Rad9b, Kpna2, Kmt2a, Apex1, Arid1a, Morc2a, Pagr1b, Ttc19, Klf3,
Eif5a, Arih1, Rad51, Irs2, Pnpla7, Cdh1, Sphk1, Tiparp, Nr2f6, Bcl7c, Sgtb, Utp14b, Golm1, Nbea, Emc3, Cryzl1, Crlf3, Pxn, Wrap53, Cerk, Yes1, Pdgfa, Tmem128, Gm10961, Jarid2,
Pard3, Hmga1, Sys1, Cdk8, Ddx21, Afap1l2, Ercc8, Mterf3, Tedc1, Atp2a2, Ilkap, Strn4, Nsun2, Nln, Zbtb37, Tmem44, Kdm3a, Tia1, Tbck, Abca3, Hnrnpk, Agbl3, Ganab, Nisch, Vps37a,
Rexo1, H1f0, Hivep1, Akap1, Nhlrc3, Nup35, H1f10, Ahdc1, Armc6, Septin11, Dna2, Sntb2, Arid2, Fbxl17, Midn, Cirbp, Gdnf, Rnf19b, Meiob, Hyal2, Tnk2, Exo1, Brd2, Qki, Kdm4d,
Snx5, Smc3, Dtd2, Nle1, Thap2, Kntc1, Rap1gds1, Zkscan1, Impa1, Gorab, Sike1, Cdk12, Gnas, Polr1e, Mast4, Eif4g3, Cnot6l, Ccnyl1, Ppp3ca, Agap3, Gpx4, Suv39h2, Sf3a2, Znrf1, Gpr83,
Tmem234, Spcs3, Srd5a3, Ift140, Txndc11, Plekhj1, Myc, Hexd, Gan, Dhx15, AY074887, Acp6, Spata6, Kat6b, Dusp1, Rnf103, Phf5a, Atp5pf, Snta1, Rad51c, Tent4a, Taf4, Cdc14b, Apaf1, Srrt,
Pprc1, Steap1, Usp14, Limd1, Surf4, Shld2, Elp5, Pax2, Rpl11, Utp15, Slc38a2, Cnnm3, Rc3h2, Lypla2, Atg4c, Rad18, Ypel3, Nfic, Usf1, Unkl, Rpl24, Pcyox1, Phf20, Tcf7l2, Gabpb1,
Cacng2, Kif18b, Ccna2, Atg4b, Afg1l, Gmnn, Cspg5, Tlk2, Pde7a, Rplp0, Tigd2, Rpl21, Dop1a, Cpeb3, Elmo1, Iqch, Mgme1, Srsf10, Fancd2, Dhrs1, Zmiz2, Tsc22d1, Htra3, Rpl35a, Med13l,
Mboat1, Vps13b, Dhps, Raly, Ttc39d, Nit2, Acin1, Hectd1, Tmem64, Zfp207, Atp10a, Aagab, Sugp2, Frmd4b, Rbm39, Kiaa0100, Utp20, Akap10, Hexim2, Diaph3, Zfp36, Chmp6, Rab32, Ppt2, Id3,
Mtus2, Ggps1, Basp1, Cpeb2, Pstpip2, Nr6a1, Dscaml1, Crem, Cdc42, Gins1, Tdrd3, Pbrm1, Malsu1, Eif3j1, Ccl25, Rrp7a, Snai1, Stat5a, Gm2a, Aebp2, Hmgb1, Stk25, Csnk1d, Lamtor2, Eno3,
Pum2, Pcbp1, Thap7, Ptpa, Cebpa, Dlg5, Azin1, Xkr8, Fbxo36, Pcid2, Psmf1, Ppp1r9a, Cacna1h, Ppib, Vamp2, Clic4, Zfp523, Trit1, Litaf, Tbcc, Vapa, Sacm1l, Tprg1l, Cdkn2a, Atp5mc3,
Dok2, Dpm1, Samd4, Ep300, Dpf1, Cisd3, Coq8a, Ei24, Zbtb46, Whrn, Slc25a38, Rps10, Rora, Sptbn1, Ncoa2, Zfp646, Mtrex, Pfdn4, Pnrc1, Npc1, Spice1, Wdr26, Zfp668, Aco2, Saxo2,
Cul1, Smim10l1, D430041D05Rik, Ints7, Slc2a8, Ss18l1, Set, Tet3, Cggbp1, Hp1bp3, Trmt61a, Cramp1, Memo1, Lemd3, Bok, Ctcf, A930002H24Rik, Slmap, Exosc3, Agbl5, Lrfn4, Mrpl14, Eeig1, Rcor1, Kcnd3,
Vps52, Soat1, Wdr53, Txndc5, Ubp1, Mybl2, H13, Osgep, Socs2, Eif3i, Tex14, Eif4g2, Gse1, Syde2, Cdk6, Ets2, Sdc4, Tex10, Tal1, Paip2, Rpl3, Arid1b, Dnaaf5, Kdm1a, Klc1,
Fbxl5, Tpd52l2, Usf2, Cdan1, Abcc1, Inppl1, Il6st, Kmt5a, Fbxw7, Zfp280d, Sp3, Wtap, Ssx2ip, Gkap1, Naa30, Fbxo21, Zfp507, Dnajc11, Arl8a, Gpbp1l1, Tmem179b, Irf2, Stk11, N4bp2l1, Mapk3,
Hoxd8, Tsr1, Rgs7, Shcbp1, Zfc3h1, Farsa, Foxq1, Vac14, Unc119b, Efcc1, Nufip2, Srp9, Dab2ip, Foxred1, Safb2, Epha2, Prdx1, Comtd1, Ncapg2, Snx10, Eaf2, Phlda1, Chka, Kifc1, Ppdpf,
Polh, Wdfy3, Uhmk1, Enoph1, Ehmt2, Prrc2a, Lsm2, Tubd1, Igf2bp3, Ago2, Unc119, Ccz1, C1qbp, Csrnp2, Tnip1, Ankra2, Galnt16, Lpin2, Cnppd1, Syncrip, Kctd12, Ankmy2, Adamts3, Gba2, Atp6v1g2,
Pomgnt1, Rasa3, Srsf2, Gga3, E2f3, Erap1, Crat, Setd1b, Mrpl41, Rrbp1, Luc7l, Cenpf, Mtbp, C2, Polr3e
